Factor: PCGF6 (polycomb group ring finger 6)
Species: Homo sapiens
Database: GTRD 20.06
Method: at least one ChIP-seq meta-cluster of the factor in the promoter, -1000 to +100 bp from the transcription start site

Bound genes (82):
ABLIM3, AC008572.1, AC090826.2, AL109945.1, AL139424.1, ALDOA, AMN1, ARFGAP3, ARHGEF1, ARMC6, ASAH2B, ATL3, C10orf88B, C19orf38, CCDC126, CCNT1, CDIP1, CDKL3, CENPS, CENPS-CORT, CIDECP1, CKLF, CKLF-CMTM1, COPS7A, DDX50,
DERL2, DHDDS, DHX40, DNAJC11, EBLN3P, ENSG00000273345, ERP29, EVI5, FAM24B, FANCD2, GCC1, GSR, INTS3, KHSRP, LACTB2, MEPCE, MFAP1, MGA, MIS12, NOC3L, OSCP1, PHF20, RAD9B, RFC1, RFX2,
RHBDD1, RIOK2, RPA2, SCAPER, SEH1L, SNRPD1, SPOP, SUGP2, TASOR, TASOR2, THAP7, THAP7-AS1, TK2, TLCD3B, TMED1, TMEM116, TMEM167B, TMEM167B-DT, TSSK3, UBE2B, UTP11, VPS29, VRK3, WDR36, XKR9,
ZCCHC7, ZNF14, ZNF473, ZNF606, ZNF606-AS1, ZNF628, ZNF790
